Organism: Homo sapiens
Source: Alliance of Genome Resources disease annotations
Evidence codes: IAGP association of genotype and phenotype; IEA electronic annotation

Associated genes (1):
- ZNF423 (zinc finger protein 423): implicated via orthology, IEA based on Zfp423 (Mmu)

Associated genes: implicated, IAGP (4):
PIGK, MAB21L1, LAMA1, GPAA1

Further genes annotated to more specific terms (294):
AARS1, AARS2, ABCB7, ACO2, AFG3L2, AGTR1, AHI1, AMPD1, AMPD2, AMPD3, ANKFY1, ANO10, AP1S2, APTX, ARL13A, ARL13B, ARL3, ARMC9, ATAD3A, ATCAY, ATG5, ATG7, ATM, ATN1, ATP2B3,
ATP8A2, ATR, ATXN1, ATXN10, ATXN1L, ATXN2, ATXN2L, ATXN3, ATXN3L, ATXN7, ATXN7L1, ATXN7L2, ATXN8, ATXN8OS, B9D1, B9D2, BAK1, BAX, BEAN1, BECN1, BIK, BRF1, CA8, CACNA1A, CACNA1B,
CACNA1E, CACNA1G, CACNA2D2, CACNB4, CAMTA1, CAPRIN1, CASP7, CC2D2A, CCDC22, CCDC88C, CDC40, CDK14, CDK15, CDK17, CDK18, CDK5, CEP104, CEP120, CEP290, CEP41, CHMP1A, CHP1, CLP1, COA7, COASY,
COQ4, COQ8A, COQ8B, CPLANE1, CSPP1, CWF19L1, DAB1, DNAJC19, DNMT1, DPYSL5, EEF2, ELOVL4, ELOVL5, EMC1, EXOC2, EXOSC1, EXOSC3, EXOSC8, EXOSC9, FAM149B1, FAT2, FGF14, FRMD4A, FXN, GDAP2,
GEMIN5, GFPT1, GFPT2, GON7, GRID2, GRM1, HDAC4, HSPA2, HSPA8, IFNG, IFT140, IFT74, IL2, IL6, INPP5E, INTS8, ITM2B, ITPR1, ITPR2, ITPR3, KARS1, KATNIP, KCNC3, KCND3, KCNMA1,
KIAA0586, KIAA0753, KIF1C, L2HGDH, LAGE3, LSM7, MARS2, MINPP1, MKS1, MME, MRE11, MSTO1, MT-ATP6, MT-ND1, MTPAP, NAV1, NAV2, NAV3, NCOA7, NKX6-2, NOP56, NPHP1, NPHP3, NPHP4, NPTX1,
NUP107, NUP133, OFD1, OPTN, OSGEP, OXR1, PCLO, PCNA, PDE6D, PDYN, PI4KA, PIBF1, PIK3R5, PITRM1, PLD3, PMPCA, PNKP, PNPLA6, PNPLA7, PNPT1, POLG, POLG2, POLR3B, PPIL1, PPP2R2A,
PPP2R2B, PPP2R2C, PPP2R2D, PRDM13, PRDX3, PRKCG, PUM1, RAB3A, RARS2, RERE, RFC1, RNF216, RNU12, RPGRIP1L, RUBCN, S100B, SACS, SAMD9L, SCYL1, SEPSECS, SETX, SIL1, SKOR2, SLC18A2, SLC1A1,
SLC1A3, SLC1A4, SLC1A5, SLC1A6, SLC1A7, SLC25A46, SLC9A1, SNX13, SNX14, SNX25, SPTB, SPTBN1, SPTBN2, SPTBN4, STUB1, SUFU, SYNE1, SYT14, TARDBP, TBC1D23, TBP, TBPL1, TBPL2, TCTN1, TCTN2,
TCTN3, TDP1, TDP2, TGM6, TH, THAP11, THG1L, TLDC2, TMEM138, TMEM216, TMEM218, TMEM231, TMEM237, TMEM240, TMEM67, TOE1, TOGARAM1, TP53, TP53RK, TP63, TP73, TPP1, TPRKB, TRPC3, TSEN15,
TSEN2, TSEN34, TSEN54, TTBK2, TTC21B, TTPA, TUBA4A, TUBB, TUBB1, TUBB2A, TUBB2B, TUBB3, TUBB4A, TUBB4B, TUBB6, TUBB8, TUBB8B, TWNK, UBA5, UFM1, VAMP1, VLDLR, VPS11, VPS13A, VPS13C,
VPS13D, VPS35L, VPS41, VPS51, VPS53, VRK1, VWA3B, WASHC5, WDR4, WDR73, WDR81, WWOX, XRCC1, YRDC, ZFHX2, ZFHX3, ZFHX4, ZIC1, ZIC4

Disease: cerebellar disease
A brain disease that is characterized by damage to brain substance located in cerebellum; has symptom ataxia, has symptom dysarthria, and has symptom cerebellar cognitive affective syndrome.
Identifier: DOID:2786
Synonyms: cerebellar diseases; Cerebellar Disorder; cerebellar disorders; Cerebellar Dysfunction; Cerebellar Dysfunctions; Cerebellar Syndrome
Parent terms: is a brain disease
Child terms with annotated genes: L-2-hydroxyglutaric aciduria (1); Joubert syndrome (41); pontocerebellar hypoplasia (28); cerebellar hypoplasia (14); leukodystrophy and cerebellar atrophy (1); Dandy-Walker syndrome (9); primary cerebellar degeneration (205)
